Organism: Arabidopsis thaliana
Source: Gene Ontology annotations
Aspect: molecular function
Evidence codes: IDA direct assay; IEA electronic annotation

Genes annotated directly (1):
- NIT4 (nitrilase 4): enables, IDA PMID:11060302; IEA

GO term: 3-cyanoalanine hydratase activity
Catalysis of the reaction: L-asparagine = 3-cyano-L-alanine + H2O + H+.
Identifier: GO:0047558
Parent terms: is a hydro-lyase activity
